Organism: Caenorhabditis elegans
Source: WormEnrichr library RNAi Phenotypes WormBase 2018
Set type: genes associated with a phenotype

Genes (70):
- bud-31 (Protein BUD31 homolog)
- cacn-1 (Splicing factor Cactin)
- car-1 (Protein LSM14 homolog car-1)
- cfim-2 (Cleavage and polyadenylation specificity factor subunit 6;RRM domain-containing protein)
- chp-1 (Cysteine and histidine-rich domain-containing protein 1)
- cus-2 (17S U2 SnRNP complex component HTATSF1)
- cyn-15 (peptidylprolyl isomerase)
- cyn-4 (Peptidyl-prolyl cis-trans isomerase 4)
- D1046.18 (uncharacterized protein)
- ddx-15 (Pre-mRNA-splicing factor ATP-dependent RNA helicase ddx-15;RNA helicase)
- ddx-23 (putative ATP-dependent RNA helicase DDX23)
- dhc-1 (Dynein heavy chain, cytoplasmic)
- dxbp-1 (DNA/RNA-binding protein Kin17 WH-like domain-containing protein)
- eif-4A3 (RNA helicase)
- F37C12.14 (Ovule protein)
- gut-2 (U6 snRNA-associated Sm-like protein LSm2)
- hrpu-1 (B30.2/SPRY domain-containing protein)
- hsp-90 (Heat shock protein 90)
- isy-1 (Protein isy-1)
- K01G5.10 (Haloacid dehalogenase-like hydrolase domain-containing protein 3)
- K09E4.1 (Protein kinase domain-containing protein)
- lsm-5 (U6 snRNA-associated Sm-like protein LSm5)
- lsm-7 (U6 snRNA-associated Sm-like protein LSm7)
- mog-1 (putative pre-mRNA-splicing factor ATP-dependent RNA helicase mog-1)
- mog-2 (putative U2 small nuclear ribonucleoprotein A')
- mog-4 (putative pre-mRNA-splicing factor ATP-dependent RNA helicase mog-4)
- mog-5 (putative pre-mRNA-splicing factor ATP-dependent RNA helicase mog-5)
- mog-7 (GCF C-terminal domain-containing protein)
- mpk-1 (Mitogen-activated protein kinase mpk-1)
- mtr-4 (mRNA transport homolog 4)
- ncbp-2 (Nuclear cap-binding protein subunit 2)
- prp-17 (Pre-mRNA-processing factor 17)
- prp-18 (Pre-mRNA-splicing factor 18)
- prp-21 (uncharacterized protein)
- prp-31 (U4/U6 small nuclear ribonucleoprotein Prp31)
- prp-39 (Pre-mRNA-processing factor 39)
- prp-4 (Pre-mRNA processing factor 4 (PRP4)-like domain-containing protein)
- prp-9 (Matrin-type domain-containing protein)
- rab-18 (Ras-related protein Rab-18)
- rbm-22 (Pre-mRNA-splicing factor RBM22)
- rbmx-2 (RRM domain-containing protein)
- rnf-113 (putative E3 ubiquitin-protein ligase rnf113)
- rnp-2 (RRM domain-containing protein)
- rnp-5 (RRM domain-containing protein)
- rnp-6 (Poly(U)-binding-splicing factor rnp-6)
- rog-1 (IRS-type PTB domain-containing protein)
- rpl-4 (Large ribosomal subunit protein uL4)
- rps-2 (Small ribosomal subunit protein uS5)
- sap-49 (Splicing factor 3B subunit 4)
- ser-3 (G-protein coupled receptors family 1 profile domain-containing protein)
- set-16 (PHD-type domain-containing protein)
- sfa-1 (Branchpoint-bridging protein)
- sftb-1 (Splicing factor 3B subunit 1 domain-containing protein)
- sluh-7 (Pre-mRNA-splicing factor SLU7)
- smr-1 (Tudor domain-containing protein)
- smu-1 (Smu-1 suppressor of mec-8 and unc-52 protein)
- snr-6 (putative small nuclear ribonucleoprotein E)
- snrp-200 (U5 small nuclear ribonucleoprotein 200 kDa helicase)
- snu-23 (Putative zinc finger matrin-type protein snu-23)
- snu-66 (SNU66/SART1 family protein)
- stip-1 (Septin and tuftelin-interacting protein 1 homolog;Tuftelin interacting protein N-terminal domain-containing protein)
- syf-2 (Pre-mRNA-splicing factor syf-2)
- tcer-1 (Transcription elongation regulator 1;WW domain-containing protein)
- teg-4 (Splicing factor 3B subunit 3)
- uaf-1 (Splicing factor U2AF 65 kDa subunit)
- utx-1 (JmjC domain-containing protein)
- vbh-1 (RNA helicase)
- wdr-5.1 (WD repeat-containing protein wdr-5.1)
- Y65B4A.8 (Cytidyltransferase-like domain-containing protein)
- yju-2 (Splicing factor YJU2)

Set: oocytes disorganized WBPhenotype:0001925
